thrombophlebitis
Danio rerio, Alliance of Genome Resources disease annotations

A phlebitis that results from a blood clot in the vessel.

Identifier: DOID:3875
Synonyms: phlebitis and thrombophlebitis of superficial vessels of lower extremities; phlegmasia alba dolens; superficial thrombophlebitis of leg; thrombophlebitis of a superficial leg vein; thrombophlebitis of superficial veins of lower extremity
Parent terms: is a phlebitis; is a Venous Thrombosis
Evidence codes: IEA electronic annotation

Associated genes (8):
- mhc1uba (major histocompatibility complex class I UBA): implicated via orthology, IEA based on HLA-B (Hsa)
- mhc1zda (major histocompatibility complex class I ZDA): implicated via orthology, IEA based on HLA-B (Hsa)
- mhc1zja (major histocompatibility complex class I ZJA): implicated via orthology, IEA based on HLA-B (Hsa)
- mhc1zca (major histocompatibility complex class I ZCA): implicated via orthology, IEA based on HLA-B (Hsa)
- mhc1zea (major histocompatibility complex class I ZEA): implicated via orthology, IEA based on HLA-B (Hsa)
- mhc1zfa (major histocompatibility complex class I ZFA): implicated via orthology, IEA based on HLA-B (Hsa)
- mhc1uma (major histocompatibility complex class I UMA): implicated via orthology, IEA based on HLA-B (Hsa)
- mhc1zba (major histocompatibility complex class I ZBA): implicated via orthology, IEA based on HLA-B (Hsa)
